Organism: Homo sapiens
Source: miEAA, miRPathDB Reactome mature

microRNAs (1):
- hsa-miR-5000-5p

microRNA set: Enzymatic degradation of Dopamine by monoamine oxidase
